# AAUUCAA

Organism: Sus scrofa
Source: miEAA, miRBase Seed family mature

microRNAs (1):
ssc-miR-9818-3p
